GO term: sarcosine oxidase activity
Species: Danio rerio
Database: Gene Ontology annotations
Description: Catalysis of the reaction: H2O + O2 + sarcosine = formaldehyde + glycine + H2O2.
Identifier: GO:0008115
Parent terms: is a oxidoreductase activity, acting on the CH-NH group of donors, oxygen as acceptor
Aspect: molecular function
Evidence codes: IBA biological aspect of ancestor; IEA electronic annotation

Genes annotated directly (1):
- pipox (pipecolic acid oxidase): enables, IEA; IBA
